positive regulation of membrane tubulation (GO:1903527)
Homo sapiens, miEAA, GO Annotations indirect mature

microRNAs (104):
- hsa-let-7b-5p
- hsa-miR-106a-5p
- hsa-miR-106b-5p
- hsa-miR-122b-3p
- hsa-miR-127-5p
- hsa-miR-136-3p
- hsa-miR-136-5p
- hsa-miR-148a-5p
- hsa-miR-148b-5p
- hsa-miR-16-2-3p
- hsa-miR-17-5p
- hsa-miR-195-3p
- hsa-miR-203a-3p
- hsa-miR-205-3p
- hsa-miR-208a-3p
- hsa-miR-208b-3p
- hsa-miR-20a-5p
- hsa-miR-20b-5p
- hsa-miR-21-3p
- hsa-miR-2117
- hsa-miR-27b-5p
- hsa-miR-29a-3p
- hsa-miR-29a-5p
- hsa-miR-29b-3p
- hsa-miR-29c-3p
- hsa-miR-302a-3p
- hsa-miR-302b-3p
- hsa-miR-302c-3p
- hsa-miR-302c-5p
- hsa-miR-302d-3p
- hsa-miR-302e
- hsa-miR-3121-3p
- hsa-miR-3138
- hsa-miR-3148
- hsa-miR-3168
- hsa-miR-3192-3p
- hsa-miR-32-5p
- hsa-miR-335-5p
- hsa-miR-34a-3p
- hsa-miR-3609
- hsa-miR-3617-3p
- hsa-miR-3646
- hsa-miR-372-3p
- hsa-miR-373-3p
- hsa-miR-3920
- hsa-miR-3927-3p
- hsa-miR-3928-5p
- hsa-miR-3942-3p
- hsa-miR-4273
- hsa-miR-4310
- hsa-miR-432-5p
- hsa-miR-4432
- hsa-miR-4436b-3p
- hsa-miR-4463
- hsa-miR-4520-3p
- hsa-miR-4632-5p
- hsa-miR-4635
- hsa-miR-4650-3p
- hsa-miR-4659a-3p
- hsa-miR-4659b-3p
- hsa-miR-4720-3p
- hsa-miR-4753-3p
- hsa-miR-4761-3p
- hsa-miR-4762-3p
- hsa-miR-4796-3p
- hsa-miR-493-3p
- hsa-miR-499a-5p
- hsa-miR-519d-3p
- hsa-miR-520a-3p
- hsa-miR-520b-3p
- hsa-miR-520c-3p
- hsa-miR-520d-3p
- hsa-miR-520e-3p
- hsa-miR-526b-3p
- hsa-miR-526b-5p
- hsa-miR-544a
- hsa-miR-548ah-5p
- hsa-miR-552-5p
- hsa-miR-5584-3p
- hsa-miR-561-3p
- hsa-miR-5682
- hsa-miR-585-5p
- hsa-miR-6124
- hsa-miR-633
- hsa-miR-6735-5p
- hsa-miR-6806-3p
- hsa-miR-6809-3p
- hsa-miR-6814-5p
- hsa-miR-6831-5p
- hsa-miR-6864-5p
- hsa-miR-6871-3p
- hsa-miR-6874-3p
- hsa-miR-6875-3p
- hsa-miR-6879-5p
- hsa-miR-6882-5p
- hsa-miR-7156-5p
- hsa-miR-7157-5p
- hsa-miR-767-5p
- hsa-miR-7843-5p
- hsa-miR-8071
- hsa-miR-8087
- hsa-miR-875-3p
- hsa-miR-93-5p
- hsa-miR-98-5p
